Taxoid elicitor methyl jasmonate (MJ)
Arabidopsis thaliana, miEAA, SM2miR mature

microRNAs (6):
ath-miR168a-5p, ath-miR164a, ath-miR158a-3p, ath-miR166a-3p, ath-miR167a-5p, ath-miR172b-3p
